Organism: Homo sapiens
Source: DisGeNET, all sources
Class: Neoplastic Process

Score 0.1 to 0.3 (8):
- BRAF (B-Raf proto-oncogene, serine/threonine kinase)
- F9 (coagulation factor IX)
- LGALS3 (galectin 3)
- TAS2R38 (taste 2 receptor member 38)
- PTCH1 (patched 1)
- RET (ret proto-oncogene)
- TP53 (tumor protein p53)
- CCDC6 (coiled-coil domain containing 6)

Score below 0.1, mostly text-mined (217):
ERBB2, NCOA4, KRT19, CDKN1B, MET, NTRK1, TSHR, KRAS, NCAM1, PIK3CA, TERT, NKX2-1, TPO, LOC110806263, CD44, CDKN2A, CTNNB1, FN1, LMNA, PTGS2, SLC2A1, TG, TPM3, TP63, MIR221,
MIR222, ABL1, ANXA1, CCND1, BCL2, BRCA1, CDH1, CLDN4, CLDN3, FGFR3, GAPDH, HRAS, HSP90AA1, IDH2, IGF1, MDM2, NRAS, SLC26A4, RPE65, S100A4, UVRAG, VHL, PAX8, PTCH2, CIB1,
CKAP4, SULT4A1, B3GAT1, MRO, ACTB, ADCY1, ADCYAP1, ADCYAP1R1, ALK, APC, FAS, AQP4, ASAH1, BMI1, BRCA2, RUNX2, CDKN2B, CGA, CLU, KLF6, CREB1, CRP, CTSB, CTSL, CYP1A1,
DPP4, DUSP2, EIF2S1, EIF4E, EMD, ENO2, ESR1, FAP, FGF3, FGFR2, FLT1, FLT4, FUT4, FUT8, GAS6, GPC3, GNAS, GOT2, SFN, GPLD1, GRP, GSM1, GSTP1, HDAC1, HDAC2,
HIF1A, HSPA4, HSPG2, IL6, INSL3, INSR, ITGB4, CD82, KDR, KIT, KLK1, KRT7, KRT17, LGALS1, LUM, TACSTD2, EPCAM, MAD2L1, MDK, SCGB2A1, MKI67, MLH1, MMP1, MT-CO1, MT-CO2,
MT-CO3, MUC1, MYB, NEU1, NME1, NNMT, NOTCH1, SERPINA1, PLK1, PPARG, KLK6, KLK10, PTEN, PTGS1, RAP1A, RBL1, S100A1, S100A10, SDC2, SLC2A3, SLC5A5, SNAI2, HLTF, SMARCA4, SNAI1,
SNAP25, SRF, SSTR2, STAT3, SYP, TAF1, TERC, TGFA, THRB, TIE1, TJP1, TMPO, TRPS1, TSC1, TTF1, TTR, VEGFA, VEGFC, PSCA, FOSL1, HMGA2, NAA10, PSMG1, NEURL1, ZRANB2,
GSTO1, NAPSA, HDAC6, AKAP9, TSHZ1, KATNB1, NPC2, HPSE, COPS5, CLUH, SMUG1, QPCT, NUPR1, PDCD4, RABGEF1, SGSM3, SETD2, TAS2R4, F11R, NDUFA13, MZB1, GDE1, TERF2IP, ERBIN, PDGFC,
REXO1, INTS2, MIB1, VTCN1, NAA15, MIR22HG, GFM1, MUC16, PIGU, ZFP42, HT, CCDC80, FLCN, DLEU7, MIR146B, TSTD1, MTCO2P12

Disease: Carcinoma, Papillary
UMLS: C0007133
